virion assembly
Canis lupus familiaris, Gene Ontology annotations

A late phase of the viral life cycle during which all the components necessary for the formation of a mature virion collect at a particular site in the cell and the basic structure of the virus particle is formed.

Identifier: GO:0019068
Synonyms: viral assembly; viral particle assembly; virion assembly and maintenance; virion organization; virus assembly; virus particle assembly
Parent terms: is a viral process; part of viral life cycle
Child terms with annotated genes: viral genome packaging (1); viral budding (14)
Aspect: biological process
Evidence codes: IEA electronic annotation

Genes annotated directly: involved in, IEA (8):
APOE, BICD1, LOC119866232, RAB1A, A0A8I3MZQ2, A0A8I3S6W5, TBC1D20, USP6NL

Further genes annotated to more specific terms (15):
- CHMP1A (charged multivesicular body protein 1A)
- CHMP2A (charged multivesicular body protein 2A)
- CHMP2B (charged multivesicular body protein 2B)
- CHMP3 (charged multivesicular body protein 3)
- CHMP4A (charged multivesicular body protein 4A)
- CHMP4C (charged multivesicular body protein 4C)
- CHMP7 (charged multivesicular body protein 7)
- LRSAM1 (leucine rich repeat and sterile alpha motif containing 1)
- MVB12A (multivesicular body subunit 12A)
- MVB12B (multivesicular body subunit 12B)
- PC (pyruvate carboxylase)
- TSG101 (tumor susceptibility 101)
- VPS37B (VPS37B subunit of ESCRT-I)
- VPS37C (VPS37C subunit of ESCRT-I)
- VPS4A (vacuolar protein sorting 4 homolog A)
